# negative regulation of chorionic trophoblast cell proliferation

Organism: Homo sapiens
Source: Gene Ontology annotations
Aspect: biological process
Evidence codes: IDA direct assay; IMP mutant phenotype

Any process that stops, prevents or reduces the frequency, rate or extent of chorionic trophoblast cell proliferation.

Genes annotated directly (2):
- ACVR1C (activin A receptor type 1C): involved in, IMP PMID:15150278
- NODAL (nodal growth differentiation factor): involved in, IDA PMID:15150278

Identifier: GO:1901383
Synonyms: down regulation of chorionic trophoblast cell proliferation; down-regulation of chorionic trophoblast cell proliferation; downregulation of chorionic trophoblast cell proliferation
Parent terms: is a negative regulation of cell population proliferation; is a regulation of chorionic trophoblast cell proliferation
Regulates: negatively regulates chorionic trophoblast cell proliferation
